increased susceptibility to induced morbidity/mortality
Mus musculus (genes given as human orthologs), Harmonizome dataset MGI Mouse Phenotype Associations 2023

decrease in the amount of an external agent required to cause death or diseased state (Medical Subject Headings)

Set type: phenotype
Association: gene-phenotype associations from phenotyping studies of knockout mice
Measurement: association by various assays depending on phenotype

Genes (209):
ABCA2, ABCC10, ABCC4, ACADVL, ACE2, ADAM17, ADAM28, ADGRV1, ADH1C, ADH7, ADIPOQ, ADORA2B, AGTR2, AIFM1, ALDH2, ALDOB, AMACR, ANGPTL4, APOD, AQP3, ARX, ASGR1, ASGR2, ATG3, ATP2A2,
BCL3, BDKRB2, C1QTNF4, C3, C3AR1, C4B_2, C5AR1, CACNA1A, CAV1, CD19, CD226, CD36, CD3E, CD44, CDKN1A, CERK, CFP, CLCN3, CLEC7A, CNNM4, CNR1, CPA3, CPB2, CR2, CSNK1G2,
CTH, CTNNA3, CUZD1, CX3CR1, DHX58, DSG2, DUSP1, DUSP11, EDIL3, EDN2, EIF2AK2, EIF2AK4, ENPP1, ENPP3, ESR2, F13A1, F8, F9, FABP3, FADS2, FAH, FAM3A, FAS, FKBPL, FNDC5,
FOXE3, FOXP3, G6PC3, GALT, GDF15, GPX3, GSTZ1, GUCY1A1, GZMH, HCST, HMOX2, HSPA1B, HSPA4L, HSPB8, IFIH1, IFNGR1, IL10, IL25, IL6, IRF8, ITGB1BP2, KCNIP1, KCNJ11, KCNJ8, KCNK2,
KCP, KIT, KL, KLF15, KLHL22, LAMA4, LASP1, LCN2, LEPR, LGALS3, LOX, LTA, LTB, LY75-CD302, MAP2K3, MAP3K1, MARCO, MBOAT4, MERTK, METRNL, MGMT, MICU2, MIR139, MIR145, MLXIPL,
MPO, MYLK3, NCF1C, NFE2, NFKB2, NOS2, NOTCH3, NR1H2, NR1H3, NR1H4, NRP2, OTC, PARP1, PDCD1LG2, PENK, PEX7, PGAP3, PIK3CG, PLG, PLIN5, PNPLA8, POLR2M, PON3, POSTN, PPARA,
PPARGC1A, PRF1, PRKN, PROS1, PROZ, PTEN, PZP, RAC2, RAF1, RALBP1, RB1, REG1B, RGN, RHCG, RRAGA, RYR1, RYR2, SCN1A, SCN5A, SELENOP, SERPINA10, SERPINE1, SGCD, SLC10A1, SLC19A2,
SLC22A4, SLN, SLPI, SMARCAL1, SOD3, SPP1, STAT3, STIP1, STK38, STRIP2, TGM2, THBD, TIMP1, TIMP3, TIMP4, TIRAP, TLR2, TMPRSS11F, TNF, TNFAIP3, TNFRSF1A, TNFSF10, TNXB, TOR1A, TRAFD1,
TRIM8, TRPM7, TXNIP, VCL, VIM, VSIG4, VTCN1, WIF1, YWHAQ
